miR-181-5p
Mus musculus, TargetScan Mouse

Method: predicted from conserved seed matches in 3' UTRs; 8mer sites are usually the strongest, then 7mer-m8 and 7mer-A1

Predicted targets whose best site is 7mer-1a (159):
Aak1, Ahnak, Akirin2, Akt3, Ankfy1, Ap1ar, Aplp2, Arf3, Arl3, Atp8b1, Atp8b2, Baz1a, Bcl2, Bcl6, Bcl9, Bcr, Bicdl1, Bmp3, Camsap2, Ccdc6, Cdk17, Cdk8, Cdx2, Cep97, Crybg3,
Csnk2a2, Cstf3, Ctnnd1, Cxxc5, D16Ertd472e, Dcbld2, Dcp2, Dek, Depdc1b, Dimt1, Dip2a, Dlgap1, Dmtn, Dnaja3, Dusp10, Dusp6, Egr1, Eln, Elovl2, Emsy, Epha7, Erg, Etnk1, Eya3, Fbxo41,
Fmr1, Gdpd1, Glcci1, Gm28635, Gnao1, Gpm6a, Grid1, Hexim1, Hipk1, Hipk2, Hmbox1, Hmgb1, Homer1, Hoxb8, Hspa5, Igf2bp3, Iqgap2, Iqsec2, L1cam, Lgalsl, Lgi2, Lrig2, Lrp4, Luzp1, Maea,
Map4k4, Mapre2, Marchf11, Marcks, Mcl1, Mex3a, Mga, Mgat2, Mitf, Mnx1, Mospd2, Mtfr1, Mycbp, Mycbp2, Nab1, Nbea, Nkrf, Nmt1, Pafah1b1, Pdcd4, Phf2, Phip, Pitx2, Pkn2, Plcxd3,
Plpp3, Ppfia1, Prickle2, Prox2, Rab3il1, Rab8b, Rai1, Rapgef2, Rasa2, Rfx3, Rimklb, Rims3, Sacm1l, Samd12, Samhd1, Sertad2, Sertad4, Shroom3, Six4, Slc30a1, Slitrk4, Smap1, Smg7, Socs2, Spag9,
Spty2d1, Srgap1, Stim2, Stk10, Stxbp6, Sypl1, Syt11, Tab2, Tafa2, Tead1, Tgfb2, Tgfbr3, Tlk1, Tm9sf4, Tmeff1, Tmem127, Tmem132d, Tmem178b, Tmem9b, Trank1, Ttbk1, Ttc39a, Ugcg, Unkl, Usp15,
Usp8, Vgll4, Wnk3, Wnt9a, Wsb1, Yod1, Ythdc1, Ywhaz, Zbtb21

Predicted targets whose best site is 7mer-m8 (466):
Minar1, Cxadr, Grm1, Elavl2, S1pr1, Tmem212, Rgma, Col16a1, Mapk1, G3bp2, Phox2b, Lrp12, Mblac2, Dock10, Atxn1, Osbpl8, Dynll2, Plppr4, Slc38a2, Klhl2, Mideas, Brwd1, Dennd4a, Cbll1, Rassf2,
Xiap, Mstn, Hmgb2, Pspc1, Pof1b, Ankrd13c, Adgrb3, Aph1c, Plekha3, Arhgap32, Il1rapl1, Ran, Mip, Zzz3, Ippk, Gng2, Pbx1, Nipbl, Slitrk2, Camk2g, Eif4a2, Drd1, Tbpl1, Rbm26, Usp31,
Vcan, Tbl1x, Sirt1, Lin28b, Abcc3, Peak1, Csnk1g1, Palld, Ar, Lbr, Ipo5, Epha4, Agpat1, Brd1, Tgif2, Msi1, Rcor1, Cks1b, Grik4, Pi4k2a, Pdik1l, Rasl2-9, Tmcc1, Slmap, Tmem151b,
Mfng, Pcnp, Fndc3b, Faf1, Cmpk2, Prlr, Rap1a, Bend4, Eps15, Lin7c, Mtf1, Slc25a53, Pdgfra, Papolg, Picalm, Miga2, Sfr1, Itpk1, Taf13, Csnk1a1, Jade2, Ythdf2, Atp11a, Cyb5b, Rabgef1,
Cttnbp2nl, Nmnat1, Ythdf3, Rorb, Dpysl2, Mknk2, Nptn, Cntnap2, Ddr2, Cdh8, Rnf125, Bhlhe41, Asb15, Braf, Adam22, Septin3, Adm, Grem1, Rras2, Lmo1, Cbfa2t2, Pdzrn3, Plag1, Robo2, Znrf2,
Hnrnpu, Zfp280d, Pten, Mapt, Mlf1, Cd47, Jph1, Calm1, Dop1a, Tlnrd1, Zfp82, Slc16a12, Klhl1, Pcgf2, Pgap1, Dnal1, Foxb1, Gid4, Trim3, Fkbp1a, Adcy9, Siah2, Pom121, Wdr37, Rassf10,
Cst6, Baz2a, Lrrn1, Pacs2, Acvr2a, Arrdc3, Srpk2, Cnot2, Senp1, Sel1l, Grk2, Akap6, Ing5, Gm4791, Mospd1, Nudt5, Bmpr2, Mogs, Zbtb43, Ctdspl, Zscan12, Snn, Cacna2d2, Secisbp2, Rad21,
Smad7, Vamp1, Samtor, Myh10, Btla, Fbxo11, Plcb1, Cbx8, Mbnl1, Dmxl2, Zfhx4, Atp1b1, Ptgs1, Dhx57, Aph1b, Tbc1d15, Dcun1d1, Mob1b, Aftph, Clock, Gdi1, Fignl2, Cd163, Plxnc1, Pias1,
Lhx9, Kitl, Eeig1, Tcf7l2, Nlk, Ube3c, Foxk1, Adamts1, Pdap1, Mex3b, Nsmaf, Stc1, Anapc16, Calb1, Rprd1b, Prkaa1, Ppp1cb, Chd9, Dusp5, Zfp820, Osbpl6, Unc80, Gfpt1, Nmt2, Ppp4r3b,
Pdk4, Ccnb1, Zfp655, Fam216b, Sall4, Mef2a, Ccar1, Inpp5a, En2, Kcnma1, Mlxip, Dip2b, Dync1li2, Dazap2, Klf7, Csnk1g3, Acot13, Mboat1, Gcnt2, Arl5a, Cdkn2aip, Lcor, Zfp618, Rslcan18, Trip4,
Zfp697, Resf1, Ghitm, Rubcn, Kctd10, Mettl16, Chd7, Mfap3l, Hcn1, Erh, Zfhx3, Phactr1, Metap1, Ccdc85a, Prkce, Six2, Ccdc88c, Ino80, Schip1, Vps50, Lhfpl4, Fndc3a, Dlgap2, Tbc1d1, Arih1,
Dnai4, Nnt, 4921524J17Rik, Ptpn9, Tcerg1, Rad21l, Septin11, Kat2b, Atf2, Cdkl2, Ywhag, Il1a, Rbm27, Dock7, Pde11a, Olfm3, Mtmr9, Slit1, Nufip2, Nmnat3, Pde5a, Elavl4, Cacna2d1, D630045J12Rik, Mgat3,
Rcbtb2, Nfib, Syt3, Adgrl4, Kcna4, Nr4a3, Ywhae, Slain1, Vsx1, Adamts6, Kcnh7, Whamm, Neo1, Dpp10, Kcnk12, Dnajb5, Runx1, Pawr, Ss18l1, Glis3, Igsf11, Itga6, Nsun3, Dock4, E2f7,
Btbd3, Sox11, Sema4f, Klf3, Cdk18, Ube2l3, Map1a, Syne1, Podxl, Ttl, Ptrhd1, Nfatc2ip, Nol8, Rassf8, Arid3b, Rora, Mtf2, Flrt1, Ube2h, Pbx3, Nwd2, Tardbp, Arnt2, Prkar2a, Wasl,
Fhip1b, Mast4, Elp4, Rsbn1, Tbl1xr1, Zfand5, Sox6, Sipa1l1, Lonrf1, Gapvd1, Zic1, Fmnl2, Tmed8, Tnrc6b, Jdp2, Cbx5, Ubn2, Igdcc3, Met, Cltrn, Bptf, Mmp14, Galk2, Itgb8, Slc25a36,
Cdc7, Kcnc2, Wipf2, Ppp3r1, Nr3c1, Nol4, Inhba, Hand2, Kcnk10, Dyrk2, Aff1, Fhip1a, Wdfy2, Akirin1, Jarid2, Ndrg2, Fbxl3, Gnb4, Syncrip, Slc25a25, Ptgr3, Map3k1, Zdhhc3, Epm2aip1, Smco4,
Armc1, Ksr1, Med12l, Plxdc2, Camsap1, Vkorc1l1, Ttpal, Zswim1, Sec24a, Cul5, C1galt1, Sos1, Hoxb4, Fos, Hephl1, Pfn4, Wdr20, Gpc6, Reck, Unc5d, Gpbp1, Mtcl1, Cpeb4, Bltp3b, Ncald,
Cnnm2, Gria2, Proser1, Trpc1, Lmo3, Nptxr, Acsl1, Shoc2, Mtmr12, Bach2, Npcd, Phactr2, Col5a1, Slc7a6os, Crebzf, Cul3, Ccn1, Rad23b, Evx2, Pak5, Gas7, Gnaq, Hgf, Strbp, Grik2,
Msi2, Pias3, Dip2c, Tcim, Rap1b, Adhfe1, Klhl5, Sox5, Lpp, Meaf6, Atp8a1, Tox, Tm9sf3, Rnf145, Rspo2, Mat2a

Predicted targets whose best site is 8mer (493):
Acap2, Baz2b, Zeb2, Fryl, Rassf1, Ino80d, Synpr, Ddx3x, Rab11fip2, Nkain2, Med26, Gm6710, Btbd1, Rnf34, Fgd4, Npepps, Zfp619, Xpo7, Ccnj, Onecut2, Gata6, Zmynd11, Lyrm1, BC005537, Kank1,
Pou3f3, Kmt2c, Churc1, Zfp973, Naa50, Pum1, Tnpo1, Gm14296, Plekha6, Gpd2, Pabir2, Larp4, Ppp6c, Tada2b, Eif3j1, Sema4g, Prox1, Rlim, Usp12, Ptpn4, Zfp869, Trim71, Bcl2l11, Zfp442, Kif3b,
Tmem94, Gpsm1, Ppp1r12b, Sec24c, Rnf182, Mbnl2, Gm14288, Zfp1009, Cdc50a, Zfp867, Heca, Dagla, Abi3bp, Foxp1, Rab30, Zbtb41, Rala, Tbc1d14, Tnf, Tom1l1, Fam171a1, Rad54b, Cdc42bpa, Spry4, Pdhx,
Kcnq5, Mb21d2, Gpr137b, Zfp800, Fbxo33, Ttc39b, Notch2, Esm1, Mbd5, Zbtb34, Mex3c, Card11, Togaram1, Pafah1b2, Srsf1, Dlg2, Ankrd52, Prdm4, Ddx55, Rnf150, Strn, Man2a1, Phlda1, Tmem165, Ipo8,
Lclat1, Acer3, Ncoa2, Tsc22d2, Ap1s3, Rbbp7, Negr1, Dnajc13, Etv6, Gpd1l, Klhl29, Cluh, Hlf, Tnfrsf11b, Qser1, Wnk1, Lrba, Ccnk, Psap, Lrrc32, Cbfa2t3, Itsn1, Birc6, Zfp872, Zfp286,
Zfp937, Phtf2, Gmps, Slc2a3, Mpzl3, Map3k10, Thoc2, Zfand1, Htr1a, Fktn, Klhl42, Asah2, Gskip, Zdhhc7, Dnaja4, Mamdc2, Fnip2, Cacna1b, Pnrc2, Unc5a, Zfand6, Gm6871, Nucks1, Zfp975, Kpnb1,
Slc9a3, Cdh23, Usp33, Creb1, Igf2bp2, Timp3, Zfp36l1, Ptpn3, Wscd2, Slc37a3, Itga3, Cryzl2, Nova1, Adamts5, Lox, Cecr2, Plcl2, Ano1, Lemd3, Sgpp1, Rps6ka3, Mecp2, Rnmt, Scai, Septin8,
Gm2381, Timd4, Gm14326, Nrxn1, Cpne2, Rlf, Ssx2ip, Hsp90b1, Tanc2, Il7, Zfp14, Med8, Cacna1d, Plpbp, Ppip5k2, Nr6a1, Ccng1, Plp1, Taok1, Ankrd44, Apba1, Zic2, Agfg1, Cd69, Entpd6,
B230307C23Rik, St8sia3, Zic3, Grik3, Zfp664, Grm5, Sowaha, Lin28a, Zfp120, Gm14412, Prtg, Mark1, Ets1, Gm14325, Ptbp2, Msantd3, Grb10, Derl1, E2f5, Ccl7, Gm28168, Cnksr2, Ythdc2, Itga1, Zfp825,
Zfp960, Rps6ka6, Rmnd5a, 5730507C01Rik, Gigyf1, Zbtb4, Cntn4, Zfp780b, Lsm14a, Hmbs, Ube2n, Pknox2, Camta2, Golga1, Dcun1d3, Kcnh1, Phf20l1, LOC115486519, Zfp568, Prrc2c, Zfp97, Dennd5b, Clasp1, Ogt, Macir,
Adamtsl1, Mier3, Tnfaip1, Ttyh3, Med25, Taf9b, Ajm1, Fsbp, Kpna1, Cep76, Klf6, Zfp36l2, Egr3, Zfp781b, Hic2, Phc3, Tbc1d4, Ppara, Arsj, Tns1, Etl4, Pdzd8, Ccnt1, Eif2s1, Rps6kb1,
Zbtb7a, Ylpm1, Zfp930, Rin2, Mybl1, Pam, Kmt2a, Usp42, Prkcd, Ube2d3, Spire1, Zfp998, Pcdha10, Pi4k2b, Cep41, Ank1, 2210418O10Rik, Hipk3, Nfat5, Thrb, Crim1, Sik3, Atp2b3, Zfp970, Klf15,
Hyou1, B4galt1, Hoxa1, Slc25a37, Cbx4, Carm1, Rbm25, Mturn, Ubl3, Pde3a, Syngr2, Zfp850, Map1b, Pals1, Greb1l, Ralgapb, 1700066M21Rik, Stk32a, Gabra1, Ube2b, Lpcat1, Sun1, Clip1, Slf2, Trpm3,
Nacc2, Slitrk1, Nexmif, D430041D05Rik, Tent4b, Zfp951, Specc1l, Pwwp2b, Pnisr, Hycc2, Txndc12, Arf6, Aldh3a2, Lats1, Lmbrd2, Slc8a1, Zfp1008, Actr2, Pax9, Rbm47, Nr2c2, Mfsd6, Pex5l, Rsf1, Nmnat2,
Prima1, Afg3l2, Abtb2, Mcc, Megf9, Ptbp3, Bhlhe40, Adam11, Zfp607a, Tnik, Mas1, Itsn2, Pik3r3, Zfp977, Cnot6l, Kctd16, Zfp967, Rnf217, Pfdn6, Nat8l, Ufl1, Vapb, Pigk, Nek7, Atp2b1,
Rbm3, Gm14391, S1pr3, Eed, Lif, Ap1g1, Purb, Asxl2, Cpsf6, Nr1d2, Bend3, Ado, Fam3c, Ddit4, Plekhj1, Xk, Atp2b2, Hoxa11, Adamts18, Sesn3, Cnksr3, Tmed4, Adcy1, Mink1, Gm7489,
Tab3, Crebrf, Cbx7, Wwc2, Ipmk, Gse1, Hcn2, Mdm4, Flt1, Tmem87b, Evi2a, Slitrk3, Cpd, Zfp622, Cdc73, Tbcel, Evx1, Chic1, Cnr1, Tmem196, Trak1, Cdyl, Cops2, Enah, Sfmbt1,
Cd4, Ogfrl1, Tulp4, Fign, Mboat2, Gm5113, LOC139424762, Ago2, Pdcd6ip, Bclaf1, B020011L13Rik, Esr1, Gm3055, Zfp704, Htr1b, Srsf7, Sipa1l2, Zfp976, Epc2, Xylt1, Cblb, Adarb1, Atp6v1a, Nus1, Zfp1003,
Naif1, Hoxc8, Cd2ap, Ubp1, Serpine1, Gpr22, Galnt16, Jazf1, Acvr1c, Ppp4r2, Pou2f1, Qki, Slc4a10, Hey2, Senp5, Impg1, Slc39a8, Wdr82, Txndc5, Irs2, Naa15, Trim2, Rab6b, Slc35f3, St8sia4,
Otud4, Nipal4, Cdon, Zfp449, Gm14295, C2cd5, Arfgef3, Gm14322, Osbpl3, Ankrd50, Mtpn, Zfp607b, Gm28360, Plau, Gpr137c, Tgfbr1, Dnajc16, Lama3
